# histone H4K16 deacetylase activity, NAD-dependent

Organism: Canis lupus familiaris
Source: Gene Ontology annotations
Aspect: molecular function
Evidence codes: IBA biological aspect of ancestor

Catalysis of the reaction: histone H4 N6-acetyl-L-lysine (position 16) + NAD+ + H2O = histone H4 L-lysine (position 16) + 2''-O-acetyl-ADP-D-ribose + nicotinamide. This reaction transfers an acetyl group attached to a lysine residue in H4K16 to NAD, producing nicotinamide.

Genes annotated directly (1):
- SIRT1 (sirtuin 1): enables, IBA

Identifier: GO:0046970
Synonyms: NAD-dependent histone deacetylase activity (H4-K16 specific); NAD-dependent histone H4-K16 deacetylase activity; NAD-dependent histone H4K16 deacetylase activity
Parent terms: is a histone deacetylase activity, NAD-dependent; is a histone H4K deacetylase activity
